microRNA set: collagen binding involved in cell-matrix adhesion (GO:0098639)
Species: Mus musculus
Database: miEAA, GO Annotations indirect mature

microRNAs (12):
mmu-miR-466l-5p mmu-miR-124-3p mmu-miR-1902 mmu-miR-466i-5p mmu-miR-362-5p mmu-miR-466f mmu-miR-223-3p mmu-miR-466d-5p mmu-miR-466k mmu-miR-126a-3p mmu-let-7e-5p mmu-miR-26a-5p
